# GO0006493 protein o linked glycosylation

Organism: Rattus norvegicus
Source: miEAA, miRWalk GO mature

microRNAs (1):
rno-miR-290
